# absent trigeminal nerve

Organism: Xenopus laevis
Source: Xenbase phenotype annotations

Absence of trigeminal nerve.

Genes whose perturbation gives this phenotype (2):
- htt.S (huntingtin S homeolog): morpholino injection PMID:26192473
- htt.L (huntingtin L homeolog): morpholino injection PMID:26192473

Identifier: XPO:0125194
Synonyms: missing trigeminal nerve
